Pathway: Glypican pathway
Species: Rattus norvegicus
Database: NCI-Nature Pathway Interaction Database, Enrichment Map gene sets
Note: members projected from human orthologs

Genes (2):
- Gpc3 (glypican 3)
- Gpc2 (glypican 2)
